Organism: Homo sapiens
Source: Probes & Drugs

Targets (8):
- BLK (BLK proto-oncogene, Src family tyrosine kinase): biochemical pActivity 8.85
- BMX (BMX non-receptor tyrosine kinase): biochemical pActivity 8.92
- BTK (Bruton tyrosine kinase): covalent; biochemical pActivity 8.01; cellular pActivity 6.96
- EGFR (epidermal growth factor receptor): biochemical pActivity 6.71
- HCK (HCK proto-oncogene, Src family tyrosine kinase): biochemical pActivity 7.53
- ITK (IL2 inducible T cell kinase): biochemical pActivity 6.46
- JAK3 (Janus kinase 3): biochemical pActivity 6.06
- SRC (SRC proto-oncogene, non-receptor tyrosine kinase): biochemical pActivity 7.47

Compound: PD235468
